Sengers syndrome
Danio rerio, Alliance of Genome Resources disease annotations

A mitochondrial DNA depletion syndrome that is characterized by congenital cataracts, hypertrophic cardiomyopathy, skeletal myopathy, exercise intolerance, and lactic acidosis, but normal mental development, and has material basis in autosomal recessive inheritance of homozygous or compound heterozygous mutation in the acylglycerol kinase gene on chromosome 7q34.

Identifier: DOID:0080132
Synonyms: cataract and cardiomyopathy; mitochondrial DNA depletion syndrome 10; mitochondrial DNA depletion syndrome 10 (cardiomyopathic type); MTDPS10
Parent terms: is a cardiomyopathy; is a autosomal recessive disease; is a mitochondrial DNA depletion syndrome; is a cataract
Evidence codes: IEA electronic annotation

Associated genes (6):
- agk (acylglycerol kinase): implicated via orthology, IEA based on AGK (Hsa)
- si:dkey-251i10.1 (si:dkey-251i10.1): implicated via orthology, IEA based on PET9 (Sce)
- slc25a4 (solute carrier family 25 member 4): implicated via orthology, IEA based on PET9 (Sce)
- slc25a5 (solute carrier family 25 member 5): implicated via orthology, IEA based on PET9 (Sce)
- slc25a6 (solute carrier family 25 member 6): implicated via orthology, IEA based on PET9 (Sce)
- timm29 (translocase of inner mitochondrial membrane 29): implicated via orthology, IEA based on Timm29 (Dme)
